DNDI1417346
Homo sapiens, DGIdb

Targets (7):
- DNMT1 (DNA methyltransferase 1): DTC
- GMNN (geminin DNA replication inhibitor): DTC
- HTT (huntingtin): DTC
- IDH1 (isocitrate dehydrogenase (NADP(+)) 1): DTC
- MITF (melanocyte inducing transcription factor): DTC
- POLB (DNA polymerase beta): DTC
- RAD52 (RAD52 DNA repair protein): DTC
